Organism: Xenopus laevis
Source: Alliance of Genome Resources disease annotations
Evidence codes: IEA electronic annotation

Associated genes (1):
- prkg2.L (protein kinase cGMP-dependent 2 L homeolog): implicated via orthology, IEA based on PRKG2 (Hsa)

Disease: acromesomelic dysplasia 4
An acromesomelic dysplasia that is characterized by disproportionate short stature due to mesomelic shortening of the limbs and that has material basis in homozygous mutation in the PRKG2 gene on chromosome 4q21.
Identifier: DOID:0081238
Synonyms: AMD4
Parent terms: is a autosomal recessive disease; is a acromesomelic dysplasia
